Ndc80 complex
Candida parapsilosis CDC317, Gene Ontology annotations

An essential outer kinetochore complex involved in the attachment of microtubule ends to the chromosomes during mitosis.

Identifier: GO:0031262
Synonyms: Nuf2-Ndc80 complex
Parent terms: is a protein-containing complex; part of outer kinetochore
Aspect: cellular component
Evidence codes: IEA electronic annotation

Genes annotated directly (1):
- CPAR2_206070 (uncharacterized protein): part of, IEA
